Organism: Homo sapiens
Source: Harmonizome dataset NURSA Protein Complexes
Set type: protein complex
Association: protein-protein complex associations by identification of protein in complex recovered using IP-MS
Measurement: protein complex by immuno-precipitation followed by mass spectrometry

Genes (161):
POLR2L, PRDX1, GTF2IRD1, RBM33, MTA2, EID3, RPL7, CRBN, NDRG1, PRDX6, PCF11, MKI67, ENO1, RPL14, TUBA1C, CLP1, EEF1G, TET3, LARS1, UBXN1, SMC6, AHNAK, APIP, RARS1, HSPA1A,
TUBB, RBBP4, POLR1B, CGN, RAB5C, POLR2E, ALDOA, HSPB1, FLNA, EXOSC4, PCBP2, UBC, NMNAT1, KARS1, POLR1C, EXOSC3, CCAR2, ERCC6, PHGDH, PSME2, SCYL1, NAT10, EXOSC5, RFC5, TOM1,
PCBP1, TUBB3, DDX5, PTBP3, TBL3, LRRC15, PHF21A, GAR1, HDAC2, HDAC1, ADSL, DIABLO, TPD52L2, FEN1, EPRS1, HOXD3, TARDBP, SMARCC2, RPS4X, ACTB, MYO1E, PSME1, GSE1, TOP2A, DEDD,
GPI, HNRNPU, ZNF217, TRA2A, DDX19B, RUVBL2, EXOSC2, MTREX, HSPA5, NPM1, TRIM21, EXOSC10, DSP, ALYREF, WDR3, XIAP, HMG20B, NUCLEOLIN, EEF1A1, HSP90AB1, LYG1, POLR1G, RFC2, PRR11, MORC3,
POLR1E, UBQLN1, HSPD1, KDM1A, RPLP0, DDX21, KSR2, JUP, GCN1, RPL11, PWP2, TUBA4A, RFC4, PRCC, TRIP13, TUBB4B, ARHGEF2, HMG20A, IARS1, RCOR3, PBRM1, RRBP1, SF3B2, TCOF1, WTAP,
EIF4A3, HSPA1L, EIF4A1, HSPA8, WDR36, UTP18, NOP2, NOP56, HUWE1, PGBD3, RBM28, RAB11A, GATAD2B, AKAP13, HNRNPK, NOL4L, GTF2I, RPS3, CUEDC1, TP53BP1, DDB1, EEF1D, DARS1, ELOA, RCOR1,
MDC1, TOLLIP, TOP2B, POLR1A, DHX37, NACA, GAPDH, RIF1, NUMA1, LMNA, PKP1

Set: BL5558 (TOM1)
